GO0010634 positive regulation of epithelial cell migration
Homo sapiens, miEAA, miRWalk GO mature

microRNAs (59):
- hsa-let-7b-5p
- hsa-miR-1-3p
- hsa-miR-100-5p
- hsa-miR-101-3p
- hsa-miR-106b-3p
- hsa-miR-107
- hsa-miR-124-3p
- hsa-miR-128-3p
- hsa-miR-129-5p
- hsa-miR-130a-3p
- hsa-miR-130b-3p
- hsa-miR-138-5p
- hsa-miR-141-3p
- hsa-miR-145-5p
- hsa-miR-17-5p
- hsa-miR-181a-5p
- hsa-miR-181c-5p
- hsa-miR-186-5p
- hsa-miR-18a-5p
- hsa-miR-1914-3p
- hsa-miR-192-5p
- hsa-miR-199a-5p
- hsa-miR-199b-5p
- hsa-miR-19a-3p
- hsa-miR-19b-3p
- hsa-miR-200c-3p
- hsa-miR-204-5p
- hsa-miR-205-5p
- hsa-miR-206
- hsa-miR-20a-5p
- hsa-miR-20b-5p
- hsa-miR-21-5p
- hsa-miR-215-5p
- hsa-miR-24-3p
- hsa-miR-25-3p
- hsa-miR-26a-5p
- hsa-miR-26b-5p
- hsa-miR-302a-3p
- hsa-miR-302b-3p
- hsa-miR-302c-3p
- hsa-miR-31-5p
- hsa-miR-320a-3p
- hsa-miR-324-5p
- hsa-miR-335-5p
- hsa-miR-33a-5p
- hsa-miR-342-3p
- hsa-miR-34a-5p
- hsa-miR-372-3p
- hsa-miR-375-3p
- hsa-miR-424-5p
- hsa-miR-433-3p
- hsa-miR-519c-3p
- hsa-miR-590-5p
- hsa-miR-7-5p
- hsa-miR-744-3p
- hsa-miR-92a-3p
- hsa-miR-93-3p
- hsa-miR-93-5p
- hsa-miR-96-5p
